Organism: Rattus norvegicus
Source: Rat Genome Database disease ontology annotations
Evidence codes: ISO sequence orthology

Genes annotated directly (1):
- Acsf3 (acyl-CoA synthetase family member 3): ISO from CTD; ISO from OMIM; ISO from ClinVar PMID:16199547

Disease: combined malonic and methylmalonic acidemia
An organic acidemia characterized by elevated levels of methylmalonic acid and malonic acid in body fluids typically resulting in developmental delay and failure to thrive in children and neurological symptoms in adults that has material basis in homozygous or compound heterozygous mutation in ACSF3 on 16q24.3.
Identifier: DOID:0111263
Synonyms: ACSF3-related disorder; CMAMMA; combined malonic and methylmalonic aciduria
Parent terms: is a autosomal recessive disease; is a organic acidemia
